Gene list: L33
Species: Homo sapiens
Database: Harmonizome dataset DepMap CRISPR Gene Dependency
Description: Adenosquamous Carcinoma of the Pancreas cell line (Cancer Dependency Map)
Link: https://depmap.org/portal/cell_line/ACH-000685
Set type: cell line
Association: gene-cell line associations by sensitivity of cell line to gene knockdown
Measurement: relative cell proliferation

Genes (844):
ELOA2, TNFRSF1B, GLIS1, SLC7A13, POFUT1, OR52A5, KRT26, SACK1G, PXDNL, NOTCH1, TEAD2, ZNF419, EGLN3, CDH8, HRC, PACSIN1, RIPK4, FGL1, AP1M2, UCK1, CCDC88A, SLC39A3, ZSCAN4, IL18RAP, CD33,
TMX4, SMPX, EHD4, ACTA2, RFX3, MYPN, CISH, FUT6, LEPR, ANKRD18A, CREG2, GTSF1, NEFM, ZDHHC23, MPP4, ZNF808, CMKLR1, HYAL2, CHST9, IQCN, NSMAF, KCNN2, ACTRT3, COQ9, OR9I1,
YWHAB, TTYH2, BPIFB1, NEK7, GFRA1, PLD6, PIP4P1, SLC18B1, HES1, TSPAN14, C2orf15, CSNK1G3, FGR, MARVELD3, PHKA2, LAP3, DCN, PVRIG, CTNND1, CD83, SCARB1, EPB41, BCAS4, ZNF865, WDR54,
PRKAR2A, SPINDOC, CXCL14, ALOXE3, TMEM238, FZD9, ADPRS, AP1AR, PHRF1, HLA-F, LRWD1, SP9, PHYKPL, BANK1, FLRT2, TMEM270, PYROXD2, BBIP1, R3HDML, VWA7, SCNN1G, ENPEP, RAVER2, SLC43A1, ARL10,
BST2, TIE1, ASTN2, PPTC7, RELT, MOK, LAYN, ZNF442, CPNE5, NOAZFP, RETREG1, ST18, CHURC1, FAM162A, ALDH3A2, CXCR3, VWF, SLC25A29, P2RY6, KCTD13, OPRM1, PAN3, TAS2R19, SLC6A20, CISD3,
TNNC1, NFIA, CTSV, TNNI3, LAMA3, RYR2, CAPS2, OR14I1, AKAP19, IFI27L2, METRNL, ME3, PSG1, STMN3, FAT2, HAGHL, MARCHF7, TFAP2A, KIFC3, MPHOSPH9, TUB, CXCL3, CASKIN2, IL20, PANK3,
ARMCX1, UFSP1, SCAMP2, TSLP, BHLHE22, DLGAP4, FOXL2, OR5AS1, FBLN5, ZNF607, MAFK, SELENOI, ASNSD1, IGSF3, TTC21B, TRIM3, HNMT, OR6C74, PARD6G, CLHC1, STK3, ANK3, AGBL1, VMO1, SGK1,
DNAJC30, PAOX, HTR2C, TRIML1, IPO5, STIMATE, IFRD2, FAM107A, ZNF804B, CHRD, MAGEF1, LONRF3, ACYP1, NECAP2, CXCR1, ITSN1, FAM43B, DALRD3, MAK, ING2, CCRL2, SLC35G1, STPG2, CCDC181, EMP3,
STEAP2, RIN3, GRB14, DGKQ, ZNF331, UBASH3B, NOTCH2, SYN1, NEIL1, SLC47A1, WRAP53, ABCA10, UBE2A, LIMK1, HK3, P4HTM, AMBP, OR2L3, SPX, MKKS, NLRP8, FBXO47, SPINT1, AKT1, EPHB1,
ST8SIA2, MAIP1, KLK13, NDUFA12, MCU, PPFIA1, SLC14A2, BAIAP3, NT5C3A, CYB561, PLOD3, CDCP1, GPX8, CFAP77, CHPT1, ARV1, SLC28A2, CXCL5, WFDC2, SERINC3, KIF21A, PON3, SGCE, KCTD12, ZKSCAN1,
SPATA20, ZNF711, HOXC11, SIMC1, HOXD10, ZNF766, PLS1, ALDH16A1, PPM1E, BMP10, FOS, MS4A14, IL23A, CXorf58, ST8SIA4, SIRPD, MSN, PABPN1L, HOXC4, ZNF816, MTHFSD, A2M, FSD1L, NRM, CTNNA1,
PCDHA13, ITGA1, SNCA, DAG1, MRM1, RHOV, TRIM6, ADRB2, TTC3, NFIC, CFAP276, HESX1, AP1S3, GRAMD4, FGF1, LANCL3, NIPAL2, ARPC1B, CFAP157, CER1, CAV3, CLCN6, AP4B1, FBLN7, CEBPD,
RTKN2, ZNF114, TNFAIP2, TMEM151B, GRXCR2, SOST, ZNF44, TNFRSF17, GARIN4, EML5, FAT1, ITPR2, MYOM3, ZBTB3, MYOF, BOD1, RBBP7, CPNE1, MYO9B, VWA2, ACVR1C, HOXA10, TULP1, ZSCAN18, XKR7,
ARL4D, DNAJB7, HPSE2, PRAMEF4, MCHR1, MPV17L2, LRRIQ4, DHRS4L2, SEMA6D, GNG7, ALX1, MEIS1, TNIP3, NSUN5, LIPC, ERBB3, RIMS1, MYO15A, ITGA4, LYRM2, TARM1, ZNF93, IL24, CCAR2, ZNF397,
WFDC1, KNG1, CEBPB, DEPTOR, CHRNE, RTL5, DEUP1, CYB561D2, SCGB2A1, ARL6IP5, RAB11FIP4, ZFHX4, TEX14, HOXB8, PTK6, UBL7, BMP8B, PLGRKT, ERICH6, SALL4, ZNF257, ABRA, FYRD1, UCP2, TMEM181,
HOXB5, GIGYF1, STARD5, SDCBP2, SEMA4F, DAP, CST9L, RALB, SLC30A10, RFX4, CFAP92, GAS2, CABYR, FBXL16, CLPP, OVGP1, ACAP2, MARK1, MMEL1, TACO1, IDH3G, NOTCH3, WNK4, REXO2, MAFF,
WBP1L, HEXA, UBN1, CPT2, TAFA4, OR52A1, BEST2, AP5M1, UBTD1, CEP170B, LAIR1, CCDC51, WASHC2A, C2orf68, COLGALT2, RILP, TTC12, TNFRSF4, SPATA22, DNAJC10, SRGAP1, PLEKHB1, TAX1BP3, SH3GL3, PLXNA1,
GUF1, ARHGAP1, NPFF, SLC22A15, SSX5, ZNF585A, ZNF471, ZNF799, PRTN3, RHBDD2, PCBP4, PHETA2, MTRFR, VSTM4, CNPY4, COXFA4L2, CACHD1, B4GALT2, MARCHF4, MTMR12, DBI, NBEA, SPOCD1, ZNF616, DRG1,
RPUSD3, ZNF41, GPR25, HMMR, SLC18A1, PPP1R16B, COA1, PKDREJ, PGBD2, SLFN12L, CDCP2, ITPRIP, ZNF610, BAZ1B, ZNF92, CACNA1H, MS4A15, ARHGEF11, SACK1C, IP6K2, LRRTM3, DLX5, MON1B, MRM3, PTBP3,
AARD, PPP1R3E, CD300LG, FREM1, EXT1, GPR143, SMIM7, AP1S1, PEMT, SERPINI1, REEP1, FPR1, SSR2, ZNF101, MLF1, LPO, DECR1, DIRAS1, ERBB2, DCDC2B, GABARAPL2, GALC, NINJ1, GCAT, CPA6,
ADCY4, PRAG1, ZNF584, CEACAM21, PAPSS2, ZNF837, AP1B1, LTF, YWHAG, GTSE1, SLC1A1, WDR41, VXN, VWA3A, TRAFD1, PRTFDC1, ABHD11, ZNF575, DEFB118, YPEL3, SSTR2, PARN, PHF13, MBLAC1, COX18,
TAMALIN, CRIP1, PKHD1, CLEC1A, PSME4, ZNF276, ABI3, TPBGL, ZBTB37, SERPING1, CES3, EXOC3L4, CLEC4A, SLC16A12, EYA3, PLPP2, GATC, PFKFB4, BTBD6, EED, AFF4, ZNF772, LY96, SLC8B1, TMEM237,
OR51E2, ZNF726, SAG, TXK, OR5M10, TECR, ADCY1, NF1, TREML1, PPIAL4G, AFAP1, LZTFL1, PKHD1L1, MUTYH, PPP4R4, LCN6, BHMT, COL11A1, LIPK, MEP1B, CIMIP1, TSNAXIP1, CATSPER4, RGS5, AGTR1,
FASTKD1, PIAS1, CDH24, ZNF624, PAQR9, BCL2L10, MIF4GD, NPB, PCDH7, PARL, ERRFI1, SRPK1, CCDC160, OR5M11, SLC15A4, BMP2, PCP4L1, PEX1, JAK3, AIPL1, SSX3, LGALS12, GRSF1, HPD, OR4K17,
ZFAND3, SLC2A14, SGTB, ETNPPL, PPP3CC, NPM2, MSRB1, SLC4A1, OLA1, VGF, LRP2, CELSR1, TYROBP, MRPL1, QTMAN, C1orf198, UTS2B, SNX32, SSC5D, MYL10, SMCR8, PPM1L, AMPH, ERVFRD-1, DUOXA2,
YPEL4, FCER1G, XYLT2, EXD1, TTC17, VOPP1, LRP1, PLPP7, RAB15, IQCC, CPLANE2, DEPDC1, SCUBE3, BTN3A1, PI16, HSPB6, ANKRD39, SLC35B2, GSX2, VWCE, PORCN, LSM14B, KMT2E, ZMYM5, HECTD1,
HTR2A, AOC2, LILRB3, TSPAN11, GZMB, GJA3, RRAD, OSR2, KLF6, TAS2R50, NAAA, HOXB6, ANTKMT, TNNI3K, THEM4, TRIM45, FOXP2, MATN3, DEFB136, HOXD9, TCIRG1, KLK1, EEF1AKMT4, NFKBIE, TIMM8A,
PHF3, ZNF845, PCM1, STAC, LZTS1, OR5D18, SLC19A2, ATL1, MRPL44, SLC22A7, GOLGA6B, CD63, ZSCAN21, PTDSS1, PAM, LSMEM2, FAM76B, MAP7D3, AP1S2, RNASE2, CHSY3, TNRC6C, ABCD2, XPO4, LGALS16,
PPARD, SIGLEC15, CALR3, PSMB11, GAREM2, FLVCR2, ZFX, OR13C8, ALK, PDZD4, FSCN1, TMEM156, IL1A, SACK1B, C16orf96, NOTCH4, RNF151, TIFA, ICA1L, IQSEC1, FCGRT, SAMD9L, MTERF4, TEKT2, TSPAN5,
CCDC39, SELENOH, FOLR1, IL15RA, LACRT, TBC1D24, PLEKHG7, DCAF8L2, IGF2, CCIN, NAGPA, ATPAF2, PARP14, SRPX2, TOR1AIP1, LARP6, H2AC8, MAST4, SPSB3, ADCY10, ANGPTL4, EFCAB9, IGSF22, ESPN, HDAC4,
TAPBPL, HMGXB4, MIPEP, WNT2, TRDN, COL24A1, MPV17L, GNG11, TCTN2, KRTAP4-4, BAG6, OSCAR, GALNT4, PITRM1, ZNRF2, TRIM5, TMC8, SAMD14, GGCX, TMEM141, DSCAM, MAP3K11, PDE8A, POU3F1, SUGP2,
ZSWIM3, HSPG2, ARHGAP27, BTNL8, USP38, ARHGAP30, XAF1, ASAP3, NUDT6, LTN1, OR8U1, MYH11, OR2T27, CSF1, PSKH1, TRIM65, PCDHB1, USP17L13, IGLL1, NT5C2, ACAD10, RAB4A, PDF, METTL22, CRISPLD1,
LMNTD2, ATP5MC1, MBIP, UQCC5, SIGLEC7, CFAP69, CCDC178, TRIM71, TSSK1B, KCTD5, FNIP2, ACER2, TWF2, FNDC7, LGALS3BP, GCC2, SYTL1, RNF130, ANHX, ATP5MK, KRTAP4-3, PET117, BEX5, ANO8, TPP2,
PTCRA, LZTS2, CATSPER1, PPP2R5B, ARMC10, OLFM1, FMC1, KICS2, TRIM9, CERCAM, VIPR1, SP4, ZNF177, KLHL20, PGM2, HP1BP3, ZDHHC16, NLRX1, TIMM17A
